Organism: Homo sapiens
Source: Orphanet rare diseases and associated genes

Associated genes (1):
- NSDHL (NAD(P) dependent 3-beta-hydroxysteroid dehydrogenase NSDHL): disease-causing germline mutation(s), PMID:10710235 PMID:11907515

Disease: CHILD syndrome
A rare developmental defect during embryogenesis characterized by unilateral inflammatory and scaling skin lesions with ipsilateral visceral and limb anomalies.
Identifier: ORPHA:139
Parent terms: is a Sterol biosynthesis disorder; is a Chondrodysplasia punctata; is a Rare developmental defect with skin/mucosae involvement; is a Multiple congenital anomalies/dysmorphic syndrome without intellectual disability; is a Rare genetic nevus; is a X-linked ichthyosis syndrome; is a Genetic multiple congenital anomalies/dysmorphic syndrome without intellectual disability; is a Rare nevus
